# L-glutamine metabolic process

Organism: Canis lupus familiaris
Source: Gene Ontology annotations
Aspect: biological process
Evidence codes: IBA biological aspect of ancestor; IEA electronic annotation; ISS sequence or structural similarity

The chemical reactions and pathways involving glutamine, 2-amino-4-carbamoylbutanoic acid.

Genes annotated directly (2):
- CAD (carbamoyl-phosphate synthetase 2, aspartate transcarbamylase, and dihydroorotase): involved in, IEA; IBA
- UCP2 (uncoupling protein 2): involved in, IEA; ISS

Genes annotated directly: involved in, IEA (15):
GGH CTPS1 ASNSD1 GLS GFPT1 GFPT2 CTPS2 PPAT GMPS PFAS NIT2 ASNS SIRT4 GLS2 CPS1

Further genes annotated to more specific terms (3):
- ALDH18A1 (aldehyde dehydrogenase 18 family member A1)
- PYCR3 (pyrroline-5-carboxylate reductase 3)
- GLUL (glutamate-ammonia ligase)

Identifier: GO:0006541
Synonyms: glutamine metabolism
Parent terms: is a proteinogenic amino acid metabolic process
Child terms with annotated genes: L-glutamine catabolic process (4); L-glutamine biosynthetic process (1)
